Disease: maturity-onset diabetes of the young type 13
Species: Homo sapiens
Database: Rat Genome Database disease ontology annotations
Description: A maturity-onset diabetes of the young that has material basis in heterozygous mutation in the KCNJ11 gene on chromosome 11p15.
Identifier: DOID:0111110
Synonyms: MODY13; MODY type 13
Parent terms: is a maturity-onset diabetes of the young
Evidence codes: IAGP association of genotype and phenotype

Genes annotated directly (1):
- KCNJ11 (potassium inwardly rectifying channel subfamily J member 11): IAGP from ClinVar; IAGP from OMIM; IAGP from ClinVar PMID:10559219; 13 more
